# abnormal basisphenoid bone morphology

Organism: Mus musculus
Source: Mouse Genome Informatics, Mammalian Phenotype annotations of single-gene genotypes

any structural anomaly of part of the base of the cranium between the basioccipital and the presphenoid, which usually ossifies separately in the embryo or in the young, and becomes a part of the sphenoid in the adult; in many animals it persists as a separate bone between the basioccipital bone and the presphenoidal bone

Genes whose perturbation gives this phenotype (31):
- Gli3 (GLI-Kruppel family member GLI3): Gli3<tm1Urt>/Gli3<tm1Urt> PMID:11978771
- Gm5544 (predicted gene 5544): Gm5544<tm1a(KOMP)Wtsi>/Gm5544<tm1a(KOMP)Wtsi>
- Tmem107 (transmembrane protein 107): Tmem107<tm1Lex>/Tmem107<tm1Lex> PMID:28954202
- Eya1 (EYA transcriptional coactivator and phosphatase 1): Eya1<tm1Rilm>/Eya1<tm1Rilm> PMID:10471511
- Gas1 (growth arrest specific 1): Gas1<tm1Fan>/Gas1<tm1Fan> PMID:17525797
- Far (first arch): Far/Far PMID:7440954
- Sp3 (trans-acting transcription factor 3): Sp3<tm1Sus>/Sp3<tm1Sus> PMID:11472836
- Foxn3 (forkhead box N3): Foxn3<Gt(XE749)Byg>/Foxn3<Gt(XE749)Byg> PMID:20691664
- Ptch1 (patched 1): Ptch1<dl>/Ptch1<dl> PMID:23897749
- Nkx3-2 (NK3 homeobox 2): Nkx3-2<tm1.1Tlu>/Nkx3-2<tm1.1Tlu> PMID:10572046; Nkx3-2<tm1Tlu>/Nkx3-2<tm1Tlu> PMID:10572046
- Crkl (Crk like proto-oncogene, adaptor protein): Crkl<snoopy>/Crkl<snoopy> PMID:25565927
- Dlx2 (distal-less homeobox 2): Dlx2<tm1Jlr>/Dlx2<tm1Jlr> PMID:7590232; Dlx2<tm1Jlr>/Dlx2<tm1Jlr> PMID:9187081
- Fgfr2 (fibroblast growth factor receptor 2): Fgfr2<tm3.1Lni>/Fgfr2<tm3.1Lni> PMID:12135917; Fgfr2<m1Sgg>/Fgfr2<m1Sgg> PMID:20503384; Fgfr2<m1Sgg>/Fgfr2<+> PMID:20503384
- Rpgrip1l (Rpgrip1-like): Rpgrip1l<tm1a(EUCOMM)Wtsi>/Rpgrip1l<tm1a(EUCOMM)Wtsi>
- Gli2 (GLI-Kruppel family member GLI2): Gli2<tm1Alj>/Gli2<tm1Alj> PMID:9006072
- Prtg (protogenin): Prtg<tm1.1Mjfn>/Prtg<tm1.1Mjfn> PMID:23744351
- Ltbp3 (latent transforming growth factor beta binding protein 3): Ltbp3<tm1Bdvc>/Ltbp3<tm1Bdvc> PMID:11790802
- Gas2l2 (growth arrest-specific 2 like 2): Gas2l2<tm1a(KOMP)Wtsi>/Gas2l2<tm1a(KOMP)Wtsi>
- Baiap2 (brain-specific angiogenesis inhibitor 1-associated protein 2): Baiap2<Gt(XG757)Byg>/Baiap2<Gt(XG757)Byg> PMID:28067313
- Zeb1 (zinc finger E-box binding homeobox 1): Zeb1<tm2Yhi>/Zeb1<tm2Yhi> PMID:9389660
- Bmp7 (bone morphogenetic protein 7): Bmp7<tm1Kry>/Bmp7<tm1Kry> PMID:7590255
- Bmper (BMP-binding endothelial regulator): Bmper<tm1Emdr>/Bmper<tm1Emdr> PMID:18789316
- Arl6 (ADP-ribosylation factor-like 6): Arl6<tm2Vcs>/Arl6<tm2Vcs> PMID:27170093
- Hoxa2 (homeobox A2): Hoxa2<tm1Grid>/Hoxa2<tm1Grid> PMID:11578867
- Otx2 (orthodenticle homeobox 2): Otx2<tm1Sia>/Otx2<+> PMID:7590242
- Ednra (endothelin receptor type A): Ednra<tm1Hku>/Ednra<tm1Hku> PMID:18199583
- Dlx5 (distal-less homeobox 5): Dlx5/Dlx6<tm1Levi>/Dlx5/Dlx6<tm1Levi> PMID:12434331
- Disp1 (dispatched RND transporter family member 1): Disp1<icb>/Disp1<tm1Amc> PMID:15269168
- Foxc2 (forkhead box C2): Foxc2<tm1Miu>/Foxc2<tm1Miu> PMID:9409679
- Dlx6 (distal-less homeobox 6): Dlx5/Dlx6<tm1Levi>/Dlx5/Dlx6<tm1Levi> PMID:12434331
- Fgfr1 (fibroblast growth factor receptor 1): Fgfr1<tm2.1Cxd>/Fgfr1<+> PMID:21538817

Further genes annotated to more specific terms (28):
Pdgfra, Fgfrl1, Tcf7l2, Mir140, Coro1c, Mn1, Chrd, Ssr2, Trps1, Hmgxb3, Dyrk2, Smg9, Dhx35, Tbx1, Morc2a, Runx2, Cdon, Pkdcc, Brd2, Memo1, Foxc1, Ltbp1, Nosip, Nsun2, Adamts3,
Sh3pxd2a, Apaf1, Ski

Identifier: MP:0000106
Parent terms: is a abnormal sphenoid bone morphology; is a abnormal basicranium morphology
Child terms with annotated genes: impaired ossification of basisphenoid bone (3); small basisphenoid bone (16); basisphenoid bone foramen (20); fusion of basioccipital and basisphenoid bone (3); absent basisphenoid bone (4)
